Organism: Mus musculus
Source: MSigDB 2026.2.Mm, Mammalian Phenotype Ontology

Members (903):
4933430I17Rik, A2ml1, Aak1, Aasdh, Aass, Acadm, Acan, Acp5, Acsl4, Acvr1, Adam17, Adamts10, Adamts17, Adamts2, Adamts6, Adamtsl2, Adamtsl3, Adgrv1, Adnp2, Aff3, Ager, Agpat2, Ahsg, Akap11, Akap9,
Aktip, Alad, Alk, Alkbh1, Alpl, Alx1, Alx4, Amer1, Amn, Amt, Ank, Ankib1, Ankrd27, Ankrd48, Ano5, Ano6, Antxr1, Ap4e1, Aplp2, App, Aqp9, Arap1, Arhgap1, Arhgap10, Arid4a,
Arid5b, Arih1, Arl15, Arl6, Arl8b, Arsb, Asah1, Asap1, Ascc3, Ash1l, Atad2b, Atf2, Atf4, Atg13, Atp2c2, Atp6v0d1, Atp7a, Atp8b1, Atxn7l3, Auh, B3gat3, B3glct, Bach2, Bbln, Bbs5,
Bbs9, Bbx, Bgn, Bicdl1, Bmncr, Bmp4, Bmp5, Bmp6, Bmp7, Bmper, Bmpr1b, Bmpr2, Bnip2, Bpnt2, Brca2, Brd4, Bscl2, Btbd9, C1rl, Cab39, Cacna1s, Calcoco2, Cant1, Capn10, Casr,
Cav1, Cbfb, Cbs, Cbx2, Cbx6, Ccdc33, Ccn2, Ccn3, Ccp110, Cd300lg, Cd44, Cdk10, Cdk20, Cdkn1c, Cebpb, Cemip, Cep55, Cert1, Chad, Chd2, Chd4, Chd7, Chkb, Chpf, Chst11,
Chst12, Chst14, Chsy1, Chsy3, Chuk, Cibar1, Cilk1, Clec11a, Clec2d, Clstn3, Cnn1, Col10a1, Col11a1, Col11a2, Col12a1, Col1a1, Col1a2, Col27a1, Col2a1, Col7a1, Col9a1, Col9a2, Colec10, Colgalt1, Comp,
Cox6b1, Cpap, Cplane1, Creb3l2, Crebbp, Crtap, Csf1, Csf1r, Csgalnact1, Csrnp1, Cst5, Cst6, Cstb, Ctrc, Ctsk, Ctsl, Cxxc5, Cyp26b1, Cyp27b1, Cyp51, Dact1, Dbndd2, Dcaf5, Dchs1, Ddr2,
Deaf1, Dennd10, Dennd5b, Derl2, Dgcr2, Dgke, Dhx9, Dip2c, Dll3, Dlx5, Dlx6, Dmd, Dmp1, Dmrt2, Dnaaf4, Dnajc15, Dnajc21, Dnase1l2, Dnmt3a, Dpp3, Dpp9, Dppa4, Drd2, Drg2, Duox2,
Duoxa2, Dusp3, Dusp6, Dvl2, Dvl3, Dym, Dync1li1, Dyrk2, Ebf1, Ebf2, Echs1, Ecrg4, Eda, Edem1, Efemp1, Efnb1, Egr1, Egr2, Elapor1, Elovl5, En1, Enpp1, Epdr1, Epg5, Epyc,
Ergic2, Esr1, Esr2, Evc, Evc2, Evx2, Ewsr1, Ext1, Eya1, Ezh2, F2r, Fam20a, Fam20b, Fam20c, Fanci, Fat4, Fbf1, Fblim1, Fbn1, Fbn2, Fbrsl1, Fbxl22, Fbxo11, Fer, Fgf10,
Fgf18, Fgf21, Fgf23, Fgf3, Fgf9, Fgfr1, Fgfr2, Fgfr3, Fgfrl1, Fgr, Fhip1b, Fig4, Fign, Firrm, Flna, Flnb, Fmn1, Fmnl2, Fndc3a, Fos, Fosl2, Foxc1, Foxh1, Fras1, Frem2,
Frzb, Fshr, Fst, Fstl1, Ftl1, Fuz, G2e3, G6pc1, Gab2, Galc, Galns, Galnt3, Gars1, Gas1, Gdf11, Gdf5, Gdf6, Ggt1, Ghr, Ghrhr, Gja1, Glce, Glg1, Gli2, Gli3,
Gls2, Glyr1, Gnai3, Gnas, Gnl1, Gnptab, Golph3, Gp6, Gpc3, Gpc6, Gpcpd1, Gper1, Gpr108, Gpr87, Grem1, Grhl2, Gsc, Gsdmc, Gsk3b, Gsn, Gstt1, Gsx1, Gulo, Gusb, Gzf1,
H13, Hagh, Hapln1, Hcar1, Hcfc2, Hcst, Hdac2, Hdac4, Hectd2, Hells, Hgsnat, Hhipl1, Hmbox1, Hmmr, Hotair, Hottip, Hoxa10, Hoxa11, Hoxa13, Hoxa3, Hoxa4, Hoxa5, Hoxb2, Hoxb4, Hoxb5,
Hoxb7, Hoxb8, Hoxb9, Hoxc10, Hoxc4, Hoxc8, Hoxc9, Hoxd10, Hoxd11, Hoxd12, Hoxd13, Hoxd3, Hoxd8, Hoxd9, Hps6, Hs6st1, Hsd17b4, Hsd17b7, Hspg2, Hyls1, Ibsp, Icos, Ids, Idua, Ifit3,
Ifitm1, Ifitm5, Ift172, Ift25, Ift27, Ift80, Ift88, Igf1, Igf2, Igf2r, Igfals, Igfbp3, Ihh, Il10, Il31, Il6st, Impa1, Ing4, Inpp4b, Inpp5d, Inpp5e, Intu, Iqce, Iqgap1, Irak2,
Irak3, Irf6, Irs1, Islr, Itga10, Itgb1bp1, Itgb2, Itln1, Itm2c, Jade2, Jag2, Jarid2, Jdp2, Jkamp, Kat2a, Kat6b, Kbtbd8, Kcnip3, Kdm3b, Kdm6b, Kif7, Kl, Klf10, Klhl12, Klk5,
Kmt2a, Kpna6, Lage3, Lamp3, Laptm4a, Lasp1, Lbr, Lbx1, Lep, Lepr, Lfng, Lgals3, Lgi4, Lgmn, Lifr, Limk2, Lingo2, Lmbr1, Lmna, Lmo4, Lmx1b, Lncpint, Lnpk, Lrp4, Lrp5,
Lrrk1, Lta, Ltbp1, Ltbp3, Ltbp4, Ltn1, Mamld1, Map3k20, Map3k4, Map4k5, Mapkapk2, Marchf6, Marco, Mas1, Matn1, Matn3, Mbd5, Mbtps2, Mc3r, Mdfi, Mdga2, Med25, Megf8, Meis3, Mettl23,
Mettl6, Mex3c, Mfsd1, Mgp, Mgrn1, Micu1, Mink1, Mir129-2, Mir140, Mir188, Mir92-1, Mitf, Mks1, Mllt3, Mmp13, Mmp14, Mmp16, Mmp2, Mmp9, Morc2a, Mosmo, Mpzl2, Mrap, Mstn, Msx2,
Mtf2, Mtmr11, Mxra7, Myc, Myf5, Myf6, Myh10, Myh8, Myo10, Myo6, Myog, Naa25, Nabp2, Nacc1, Nalf1, Nbr1, Ncdn, Nek1, Nelfa, Neurod2, Nexmif, Nfix, Nfxl1, Nipbl, Nlrp3,
Nos3, Notch2, Notum, Npat, Npffr2, Nppc, Npr2, Npr3, Nr1d1, Nras, Nsun2, Nt5c3, Nubp2, Nxn, Ocln, Ofd1, Ogfod1, Opa3, Orc3, Osbp, Osbpl8, Osr1, Ostm1, P2rx4, P2rx7,
P2ry14, P3h1, Pacs2, Pah, Pals2, Pan3, Pank3, Pappa, Pappa2, Papss2, Pax1, Pax8, Pbx1, Pbx4, Pbxip1, Pcdh18, Pcdha2, Pcdhb13, Pcgf2, Pcgf6, Pcnt, Pcolce, Pcsk5, Pde3b, Pdgfc,
Pdgfra, Pdlim4, Pds5a, Pds5b, Pdzd8, Pepd, Pgam5, Pgap1, Pgap4, Pgbd1, Pgbd5, Pgr, Phc1, Phc2, Phex, Phf20l1, Phka1, Phospho1, Pign, Pip4k2b, Pitx1, Pkd1, Pkdcc, Pkia, Plag1,
Plagl1, Plcb1, Plek2, Plekhm1, Plod2, Pls3, Plxna1, Pnpt1, Poc1a, Pole4, Porcn, Postn, Pou2af3, Ppat, Ppib, Ppm1a, Ppp6c, Prdm14, Prdm4, Prg4, Prickle1, Prkar1a, Prkcd, Prkd3, Prkg2,
Prodh, Prpsap2, Prrt2, Prrx1, Psen1, Psip1, Psph, Pstpip2, Ptch1, Pth, Pth1r, Pthlh, Ptp4a1, Ptp4a2, Ptpn11, Ptpn2, Ptpn9, Ptprc, Ptpre, Rab23, Rab33b, Rabgap1, Rad54l2, Rai1, Rai2,
Rala, Raly, Rasal3, Rbfox1, Rbl1, Rcan2, Rccd1, Rcn1, Rdh10, Reck, Recql4, Rft1, Rgn, Rgs10, Rhobtb3, Rin3, Rln1, Rnase6, Rnaseh2c, Rnf10, Rnf113a1, Rnf135, Rnf43, Ror2, Rpl10a,
Rpl38, Rpl5, Rps6ka3, Rps7, Rspo2, Runx2, Runx3, Ryk, Sacs, Sall1, Sall4, Sc5d, Scarf2, Schip1, Scmh1, Scnn1b, Scube2, Scube3, Scx, Scyl1, Sema3a, Septin5, Serpinb12, Serpine1, Setd2,
Setd3, Sfn, Sfrp2, Sfrp4, Sgpl1, Sgsh, Sh3bp2, Sh3pxd2a, Sh3pxd2b, Shh, Sik3, Sirt1, Six1, Slc10a7, Slc13a1, Slc13a5, Slc22a17, Slc24a3, Slc26a2, Slc29a1, Slc29a4, Slc30a2, Slc30a4, Slc30a5, Slc35a3,
Slc35d1, Slc36a1, Slc37a4, Slc38a10, Slc38a2, Slc39a13, Slc39a14, Slc4a4, Slc5a1, Slc6a3, Slc7a2, Slc7a8, Smad3, Smarcad1, Smarcal1, Smchd1, Smoc1, Smpd3, Snap25, Snapc4, Snd1, Snx10, Socs2, Son, Sost,
Sox11, Sox5, Sox6, Sox8, Sox9, Sp3, Sp7, Sp8, Sparc, Spata31f3, Spata6, Spin4, Spn, Spns3, Spon1, Spp1, Spred2, Spry2, Spry4, Sptbn2, Src, Ssbp3, Sspo, St6gal2, Stac3,
Stard10, Stat1, Stim1, Suco, Sulf1, Sulf2, Sumf1, Syngr3, Synm, Syt17, T, Tab1, Taf2, Tagln2, Tanc2, Tapt1, Tasp1, Tbx1, Tbx15, Tbx3, Tbx4, Tbx5, Tcf15, Tcirg1, Ten1,
Tenm4, Tent5a, Tfap2a, Tfpi2, Tg, Tgds, Tgfb2, Tgfbr3, Thbs3, Thra, Thrb, Timp1, Tiparp, Tle4, Tm7sf2, Tmem107, Tmem125, Tmem216, Tmem237, Tmem256, Tmem263, Tmem53, Tmem63b, Tmem86a, Tmem8b,
Tmprss6, Tnf, Tnfrsf11a, Tnfrsf11b, Tnfsf11, Tnik, Tnni1, Tnni2, Tnnt3, Tns3, Tox2, Tpo, Traf4, Traf6, Tram2, Trex1, Trim16, Trim17, Trim30b, Trip11, Trp53, Trp63, Trps1, Trpv5, Tshr,
Tshz1, Ttc21b, Ttc28, Tubgcp2, Tulp4, Twist1, Twsg1, Tyk2, Ubap2l, Ube2g1, Ube2j1, Ube2j2, Ube3c, Ube4a, Ubl7, Ubr7, Uncx, Upf3b, Uxs1, Vangl2, Vcp, Vdr, Vgf, Vkorc1, Vps25,
Vps33a, Wbp11, Wdr19, Wdr4, Wdsub1, Wnt10a, Wnt16, Wnt5a, Wnt7a, Wnt9a, Wwp1, Xrcc5, Xylt1, Ypel2, Ypel3, Ywhaz, Zbtb16, Zeb1, Zfand5, Zfhx4, Zfp260, Zfp521, Zfp831, Zfp950, Zhx3,
Zic2, Zmpste24, Zscan10

Gene set: MP_ABNORMAL_APPENDICULAR_SKELETON_MORPHOLOGY
any structural anomaly of the bones of the limbs, shoulder and pelvic girdles
Exact source: MP:0009250
